phytol metabolic process
Arabidopsis thaliana, Gene Ontology annotations

The chemical reactions and pathways involving phytol, (2E,7R,11R)-3,7,11,15-tetramethylhexadec-2-en-1-ol.

Identifier: GO:0033306
Synonyms: phytol metabolism
Parent terms: is a diterpenoid metabolic process; is a primary alcohol metabolic process; is a fatty alcohol metabolic process
Aspect: biological process
Evidence codes: IDA direct assay

Genes annotated directly (4):
- AT1G78620 (integral membrane protein (Protein of unknown function DUF92, transmembrane)): involved in, IDA PMID:26452599
- AT5G17380 (Thiamine pyrophosphate dependent pyruvate decarboxylase family protein): involved in, IDA PMID:34902195
- PES1 (Esterase/lipase/thioesterase family protein): acts upstream of or within, IDA PMID:22623494
- PES2 (Esterase/lipase/thioesterase family protein): acts upstream of or within, IDA PMID:22623494
